# ZNF286A (zinc finger protein 286A)

Organism: Homo sapiens
Source: ChEA3 tissue library, hematopoietic
Content: genes co-expressed with the factor in samples of this tissue

Co-expressed genes (300):
ZNF658B, PPIAP27, OR6D1P, HIVEP1, MTX3, HTR2A, PIK3R4, RPL9P30, CTA-150C2.20, DDX10, ZNF440, ZNF286B, DNAJC11, RP11-439I14.1, AL358113.1, RP13-483F6.2, LONRF1, TRMT2A, RIC8B, NT5DC3, RP11-120B7.1, CDH12P2, ANGEL2, CCDC73, ZFR,
PPIAP13, FAM229B, MAD2L1, NPAP1P3, MAD2L1BP, IFT52, CCDC88C, NRIP3, LEP, SAMD5, TTYH2, TPP2, CPNE8, LDHAL6DP, CCDC27, RPL21P11, RPL21P10, PROCR, WNT7B, CTC-554D6.1, CTC-428G20.1, AIMP2, C15orf61, WDR25, TCF23,
CCNB1IP1, HINFP, TTC16, SLC25A1P1, CGAS, AC104308.2, STAC2, PCDHGA8, PSMD10, KCNE1, RBMS1, SENP5, NOTO, NUDT5, LASP1NB, RP1-296G17.3, MACROD2, SGTB, FTSJ1, MYH7B, PLEKHG6, DNMT3A, TMEM130, RB1, RPL7P32,
NPFFR1, SLC25A1, SLC28A2, CTC-543D15.1, DMBT1L1, CTD-2206N4.4, NIPAL1, TPMTP3, CEP126, RP11-617J18.1, DDX25, RPL7P9, SLC29A4, SCAI, DENND2A, CTRC, SYP, CLBA1, TCEANC2, RNF223, DRAXIN, TFF2, MAS1, TOMM22, RPL7P23,
IP6K2, PMCHL1, VENTXP4, SHE, FCF1P7, KATNBL1, RP11-58E21.1, CDC42SE2, MOGAT3, TM2D1, S1PR1, AL049794.1, YJU2B, ZSCAN9, ALDH8A1, FRG2, CFAP74, MRPL49P1, ASB18, LRRIQ1, RP11-680E19.1, PSMD10P2, IPO5P1, UPK1A, PTCHD4,
BCL2L13, RP11-1085N6.1, SMIM22, RPL7P6, RP11-483G21.3, CTD-2192J16.15, HMGB1P39, NPTXR, FAM153CP, ELOCP33, EEF1A1P11, SNAPC1, TSPAN31, CHCHD2P2, ETV6, IQANK1, ESR2, GGT6, SULT2A1, RP11-44F14.1, MCMDC2, UQCRHL, ZNF793, ANKRD40, TMEM191C,
FBLN7, EEF1A1P9, STMND1, CX3CL1, NBPF25P, ZBTB35, RPS3AP6, SUSD3, RP11-597G23.1, TFAP4, SLC25A1P3, RP4-791K14.2, CLDN4, ATP1A2, TRMT10B, LLNLF-187D8.1, RPS3AP26, AMD1P4, FGF22, ANKMY1, GPLD1, RPS4Y1, ZNF585A, FLJ42102, PRR27,
SVOP, TP53AIP1, ZNF730, ZNF843, GINS4, SFXN2, SLC1A6, AC019109.1, PLA2G4C, CCDC40, WDR13, GSTZ1, FBXO27, LYRM4, ATCAY, XXBAC-BPG541D20.6, CHST6, AMY1B, ZNF382, EEF1A1P19, HAMP, FFAR2, BCLAF3, RP11-77H9.1, PIGR,
TPMT, BSND, SCN1A, SLC6A11, AMY1A, WARS1, DDX52, KCNK3, RP13-198D9.4, ANKRD10, EEF1A1P6, MS4A10, IGSF1, RNF207, EFCAB6, SIAH3, DDX24, HAP1, SYNE4, RPL29P3, LRRC49, SRGAP3, EID2B, EEF1A1P13, NDUFS3,
FAM169BP, SPAG11B, ZNF969P, JAK3, ASGR1, FAM204A, RPL7P1, MRPL50, SOX4, EXOC3L4, SLC30A2, AIPL1, STRA6, CA6, RP11-69L16.5, CELA2A, HSD3BP3, RPS3AP5, CA5A, METTL21EP, XCR1, CAGE1, PTGR1, CMB9-22P13.1, POPDC1,
NMNAT1, XXBAC-BCX360G3.2, XXBAC-BPG554J19.2, CATSPER2P1, C3orf70, RPL3P2, SLC35F2, MTND4P30, RP11-30K9.1, KCTD19, MAGEA10, SEC14L6, RP11-778D9.4, RP11-2I17.1, YWHAQP5, CHRNB4, RP11-16F15.2, NAALADL1, RP1-308E4.1, TBATA, SYNPO2L, RP11-426L16.10, RPP40, TRPV3, ADAM29,
PCDHGB8P, RP13-585F24.1, RP11-382D8.5, GPAA1P2, PLXNA3, VSTM4, GPR63, DYRK4, ANAPC15, GTF2IP7, RP11-231P20.2, SLC51A, UGT1A1, PYGM, MOBP, RP1-76C18.1, SSTR2, CLDN19, CHMP4C, MDS2, C2orf92, STRC, ZFYVE27, PDE4C, CFAP300
